Organism: Homo sapiens
Source: GenCC gene-disease validity submissions

Genes (1):
- ATM (ATM serine/threonine kinase): definitive (autosomal dominant, ClinGen) PMID:9733514 PMID:10492163

Disease: ATM-related cancer predisposition
Identifier: MONDO:0700270
